mitochondrial chromosome
Drosophila melanogaster, FlyBase phenotype annotations (phenotypic class, or the anatomical structure affected)

Genes whose perturbation gives this phenotype (7):
- Ets97D (Ets at 97D): Ets97D<613> PMID:19910925
- mTerf3 (mitochondrial transcription termination factor 3): mTerf3<KO> PMID:23300484
- tko (technical knockout): tko<25t> (pupal stage, increased number, conditional) PMID:31076384
- PheRS-m (Phenylalanyl-tRNA synthetase, mitochondrial): PheRS-m<KO> (increased number, larval stage) PMID:34878141
- ClpX (Caseinolytic protease chaperone subunit): ClpX<LA00797> (spermatogenesis) PMID:39934413
- PolG1 (DNA polymerase gamma subunit 1): PolG1<D263A> (parental effect, progressive) PMID:31337756; PolG1<Y873H> (third instar larval stage) PMID:28430993; PolG1<Y873C> (third instar larval stage) PMID:28430993
- POLDIP2 (Polymerase (DNA-directed), delta interacting protein 2): POLDIP2<EMS-23> (spermatogenesis) PMID:39934413; POLDIP2<KO2> (spermatogenesis) PMID:39934413; POLDIP2<EY08866> (spermatogenesis) PMID:39934413; 1 more
